ERF6 (AT4G17490)
Arabidopsis thaliana, AGRIS AtRegNet

Confirmed direct targets, PMID 25533953 (2):
PAL4 VND7

Confirmed direct targets, activated (1):
- CESA4 (cellulose synthase A4)
